Organism: Homo sapiens
Source: Rat Genome Database Pathway Ontology annotations
Evidence codes: EXP inferred from experiment

Genes annotated directly: EXP from SMPDB (18):
- GFUS (GDP-L-fucose synthase)
- FCSK (fucose kinase)
- GMPPB (GDP-mannose pyrophosphorylase B)
- ALDOA (aldolase, fructose-bisphosphate A)
- AKR1B1 (aldo-keto reductase family 1 member B)
- HK1 (hexokinase 1)
- FPGT (fucose-1-phosphate guanylyltransferase)
- PFKFB1 (6-phosphofructo-2-kinase/fructose-2,6-biphosphatase 1)
- SORD (sorbitol dehydrogenase)
- KHK (ketohexokinase)
- PFKL (phosphofructokinase, liver type)
- PMM1 (phosphomannomutase 1)
- GMDS (GDP-mannose 4,6-dehydratase)
- FBP1 (fructose-bisphosphatase 1)
- PHPT1 (phosphohistidine phosphatase 1)
- MPI (mannose phosphate isomerase)
- TPI1 (triosephosphate isomerase 1)
- ALDOB (aldolase, fructose-bisphosphate B)

Pathway: hereditary fructose intolerance syndrome pathway
An autosomal recessive disorder resulting from alterations in fructose metabolism and due to defects in the fructose-1-phosphate aldolase enzyme.
Identifier: PW:0002101
Synonyms: fructose intolerance pathway
Parent terms: is a inborn error of fructose metabolism pathway
